HKDC1
Homo sapiens, miEAA, NPInter mature

microRNAs (10):
hsa-miR-103b, hsa-miR-181a-2-3p, hsa-miR-1972, hsa-miR-198, hsa-miR-216a-3p, hsa-miR-3167, hsa-miR-4286, hsa-miR-449b-3p, hsa-miR-498-5p, hsa-miR-651-5p
